microRNA set: DNA Replication
Species: Mus musculus
Database: miEAA, miRPathDB WikiPathways mature

microRNAs (4):
- mmu-miR-376a-3p
- mmu-miR-6344
- mmu-miR-6951-3p
- mmu-miR-7116-3p
